# spinal cord patterning

Organism: Homo sapiens
Source: Gene Ontology annotations
Aspect: biological process
Evidence codes: ISS sequence or structural similarity

The regionalization process that regulates the coordinated growth and establishes the non-random spatial arrangement of the spinal cord.

Genes annotated directly (1):
- RELN (reelin): involved in, ISS

Further genes annotated to more specific terms (7):
- ASCL1 (achaete-scute family bHLH transcription factor 1)
- CHRD (chordin)
- DLL4 (delta like canonical Notch ligand 4)
- FOXN4 (forkhead box N4)
- GLI2 (GLI family zinc finger 2)
- IFT122 (intraflagellar transport 122)
- SMO (smoothened, frizzled class receptor)

Identifier: GO:0021511
Parent terms: is a regionalization; part of spinal cord development
Child terms with annotated genes: spinal cord dorsal/ventral patterning (7)
